# PBMC-L3-gamma-delta T 1

Organism: Homo sapiens
Source: Enrichr library Azimuth 2023
Set type: marker genes of a cell type
Resource: https://azimuth.hubmapconsortium.org/

Genes (9):
TRGV9, GNLY, KLRC1, KLRG1, IL7R, KLRD1, TRDV2, TRGC1, DUSP2
